Disease: Habitual Abortions
Species: Homo sapiens
Database: Rat Genome Database disease ontology annotations
Description: Three or more consecutive spontaneous abortions.
Identifier: DOID:9007479
Synonyms: Habitual Abortion; Recurrent Abortion; recurrent abortions; recurrent embryonic loss; Recurrent Miscarriage; Recurrent Miscarriages
Parent terms: is a Spontaneous Abortions
Evidence codes: EXP inferred from experiment; IAGP association of genotype and phenotype

Genes annotated directly (20):
- ANXA5 (annexin A5): IAGP from ClinVar PMID:25741868 | susceptibility, IAGP from OMIM
- APOE (apolipoprotein E): IAGP PMID:19086990
- CC2D2A (coiled-coil and C2 domain containing 2A): IAGP from ClinVar PMID:19777577
- CDK2 (cyclin dependent kinase 2): EXP from CTD PMID:35038060
- CDKN1A (cyclin dependent kinase inhibitor 1A): EXP from CTD PMID:35038060
- CREB5 (cAMP responsive element binding protein 5): EXP from CTD PMID:30100398
- DCDC2 (doublecortin domain containing 2): IAGP from ClinVar PMID:25741868
- ESPN (espin): IAGP from ClinVar PMID:25741868
- F2 (coagulation factor II, thrombin): IAGP from OMIM; IAGP from ClinVar PMID:14629473; IAGP from ClinVar PMID:20301327
- F5 (coagulation factor V): IAGP from ClinVar PMID:11950065; IAGP from ClinVar PMID:12816860; IAGP from ClinVar PMID:16199547; 2 more | susceptibility, IAGP from OMIM
- FOXO3 (forkhead box O3): EXP from CTD PMID:35038060
- MCPH1 (microcephalin 1): IAGP from ClinVar PMID:20978018; IAGP from ClinVar PMID:25741868
- MOGS (mannosyl-oligosaccharide glucosidase): IAGP from ClinVar PMID:25741868
- MTHFR (methylenetetrahydrofolate reductase): IAGP PMID:22047507; IAGP PMID:22882325
- NBAS (NBAS subunit of NRZ tethering complex): IAGP from ClinVar PMID:17576681
- SYCP3 (synaptonemal complex protein 3): EXP from CTD PMID:19110213
- TBC1D24 (TBC1 domain family member 24): IAGP from ClinVar PMID:24291220
- TBCD (tubulin folding cofactor D): IAGP from ClinVar PMID:25741868
- THBD (thrombomodulin): susceptibility, IAGP PMID:23954867
- VWF (von Willebrand factor): IAGP from ClinVar PMID:18315546

Genes annotated directly: IAGP from ClinVar (7):
PKHD1, ASIC5, CCDC68, CENPH, CBX3, PLK1, CCNB3

Shown not to apply (1):
- MTHFR : no association, IAGP PMID:19906129
